Set: MP:0002730 head shaking
Species: Mus musculus
Database: Enrichr library MGI Mammalian Phenotype 2017
Set type: genes associated with a phenotype

Genes (19):
- Psap (prosaposin)
- Zeb1 (zinc finger E-box binding homeobox 1)
- Myo15a (myosin XVA)
- Jag1 (jagged 1)
- Ush1g (USH1 protein network component sans)
- Otx1 (orthodenticle homeobox 1)
- Ttpa (tocopherol (alpha) transfer protein)
- Chd7 (chromodomain helicase DNA binding protein 7)
- Six1 (sine oculis-related homeobox 1)
- Cacng2 (calcium channel, voltage-dependent, gamma subunit 2)
- Myo6 (myosin VI)
- Lhfpl5 (lipoma HMGIC fusion partner-like 5)
- Myo7a (myosin VIIA)
- Vangl2 (VANGL planar cell polarity 2)
- Cdh23 (cadherin related 23 (otocadherin))
- Fign (fidgetin)
- Atf2 (activating transcription factor 2)
- Pou3f4 (POU domain, class 3, transcription factor 4)
- Celsr1 (cadherin, EGF LAG seven-pass G-type receptor 1)
